Organism: Mus musculus
Source: Gene Ontology annotations
Aspect: cellular component
Evidence codes: EXP inferred from experiment; IBA biological aspect of ancestor; IC inferred by curator; IDA direct assay; IEA electronic annotation; IMP mutant phenotype; ISO sequence orthology; ISS sequence or structural similarity; NAS non-traceable author statement

Genes annotated directly (153):
- Spmip6: is active in, IDA PMID:37295417
- Lrrc23: located in, IMP PMID:34585727; IMP PMID:38091523; IEA; ISO
- Atp2b4: located in, IDA PMID:15078889; IEA
- Iqub: located in, IDA PMID:36417862; NAS PMID:36417862
- Txndc2: is active in, IBA | located in, IDA PMID:12149401
- Efcab6: is active in, IDA PMID:37295417; IDA PMID:37865089; IDA PMID:37989994
- Septin4: located in, IDA PMID:23976951
- Drc5: located in, IDA PMID:28630322
- Cfap61: is active in, IBA | located in, IDA PMID:34792097; IDA PMID:35387802; IDA PMID:36659204
- Ttc29: is active in, IBA | located in, IDA PMID:31735292; IDA PMID:31735294; IDA PMID:39066891; ISO
- Rsph3a: located in, NAS PMID:36417862
- Mns1: is active in, IDA PMID:37295417; IDA PMID:37865089; IDA PMID:37989994 | located in, IDA PMID:22396656; IDA PMID:37198331
- Tssk4: located in, IMP PMID:23054012; IMP PMID:25361759
- Pde1a: located in, IDA PMID:15901640
- Saxo4: is active in, IDA PMID:37295417
- Prkaca: located in, IDA PMID:27105888; IDA PMID:39066891
- Cfap251: is active in, IBA | located in, ISS; IEA; ISO
- Ccdc146: located in, IDA PMID:38441556; IEA; ISO
- Dynlt4: located in, IEA; ISO PMID:23789093
- Zmynd12: located in, IDA PMID:39066891; IEA; ISO
- Tubb4b: is active in, IDA PMID:37295417; IDA PMID:37865089; IDA PMID:37989994
- Cfap90: is active in, IDA PMID:37295417
- Dydc1: located in, IC PMID:36417862; NAS PMID:36417862
- Rsph14: located in, IC PMID:36417862; NAS PMID:36417862
- Cfap210: is active in, IDA PMID:37295417; IDA PMID:37865089; IDA PMID:37989994
- Cimip2c (ciliary microtubule inner protein 2C): is active in, IDA PMID:37295417; IDA PMID:37989994
- Ropn1l: located in, IC PMID:36417862; NAS PMID:36417862
- Pierce1: is active in, IDA PMID:37295417; IDA PMID:37865089; IDA PMID:37989994
- Cst11: is active in, IBA | located in, ISS; IEA; ISO
- Cfap206 (cilia and flagella associated protein 206): located in, NAS PMID:36417862
- Ppp3cc: located in, IDA (part of sperm) PMID:26429887
- Ccr6: located in, IDA PMID:23765988; IEA; ISO
- Clpsl2: is active in, IDA PMID:29323738
- Cyb5d1: located in, NAS PMID:36417862
- Rsph3b: located in, IC PMID:34871179; NAS PMID:36417862
- Dnajb13: located in, IDA (part of germ cell of testis) PMID:18247331; IDA (part of germ cell of testis) PMID:25233908; IDA PMID:28945193; IC PMID:36417862; 4 more
- Cfap45: is active in, IDA PMID:37295417; IDA PMID:37865089; IDA PMID:37989994 | located in, IEA; ISO
- Tekt4: is active in, IDA PMID:37295417; IDA PMID:37865089; IDA PMID:37989994; IBA | located in, IDA PMID:18247331; IEA
- Tekt2: is active in, IDA PMID:37295417; IDA PMID:37865089; IDA PMID:37989994 | located in, IEA
- Spaca9: is active in, IDA PMID:27914912; IDA PMID:37865089; IDA PMID:37989994; IBA
- Hsp90aa1: located in, ISO; IEA
- Tektl1: is active in, IDA PMID:37295417; IDA PMID:37865089; IDA PMID:37989994 | located in, IEA
- Cimip2b: is active in, IDA PMID:37865089
- Dnhd1: is active in, IBA | located in, IDA PMID:34932939; IEA; ISO
- Spata3: is active in, IBA | located in, ISS; ISO
- Tssk3: is active in, IDA PMID:34623009
- Spmip9: is active in, IDA PMID:37295417
- Ldhc: located in, IDA (part of sperm) PMID:18367675
- Ccdc38 (coiled-coil domain containing 38): located in, IDA (part of sperm) PMID:35587122
- Qrich2: is active in, IBA | located in, IDA PMID:30683861; ISO
- Eppin: is active in, IDA PMID:32044375
- Ift88: located in, IDA PMID:27682589; IDA PMID:34124066; IDA (part of spermatid) PMID:35587122
- Cfap57 (cilia and flagella associated protein 57): is active in, IMP PMID:36752199
- Cfap161: is active in, IDA PMID:37295417; IDA PMID:37865089; IDA PMID:37989994
- Cfap276: is active in, IDA PMID:37295417; IDA PMID:37865089; IDA PMID:37989994
- Cfap53: is active in, IDA PMID:37295417; IDA PMID:37865089; IDA PMID:37989994 | located in, IDA (part of sperm) PMID:33347437; IMP PMID:34124066
- Ift27: located in, IDA PMID:28964737
- Catsper2: located in, IDA PMID:11675491; IDA PMID:14657366
- Ct55 (cancer/testis antigen 55): located in, IDA PMID:36481789; ISO
- Iqcg: is active in, IBA | located in, IDA PMID:24849454
- Cfap95: is active in, IDA PMID:37295417; IDA PMID:37865089; IDA PMID:37989994
- Pmfbp1: is active in, IDA PMID:30298696
- Cfap52: is active in, IMP PMID:37236356; IDA PMID:37295417; IDA PMID:37865089; IDA PMID:37989994
- Cfap126: is active in, IDA PMID:37295417; IDA PMID:37865089; IDA PMID:37989994
- Flacc1: is active in, IDA PMID:33156557 | located in, IDA (part of sperm) PMID:21402173; IDA PMID:21402173
- Ribc1: is active in, IDA PMID:37295417
- Dnah3: located in, IDA PMID:39503742; IEA; ISO
- Drc4: is active in, IBA | located in, IDA PMID:11751847; IDA PMID:31961863
- Ak1: located in, IDA (part of sperm) PMID:16790685
- Efhb: is active in, IDA PMID:37295417; IDA PMID:37865089; IDA PMID:37989994
- Cimip2a: is active in, IDA PMID:37295417; IDA PMID:37989994
- Cby1: located in, IDA PMID:38197861
- Cfap70: located in, IDA PMID:30158508; IDA PMID:37458246; ISO
- Pacrg: is active in, IDA PMID:37295417; IDA PMID:37865089; IDA PMID:37989994
- Cfap68 (cilia and flagella associated protein 68): is active in, IDA PMID:37295417
- Adgb: located in, IDA PMID:35700329
- Spmip5: is active in, IDA PMID:37295417
- Abhd2: is active in, IBA | located in, IEA; ISO
- Dnali1: located in, IDA PMID:16496424; IDA PMID:39503742; IDA PMID:40146200; ISS; 2 more
- Drc3: located in, IDA PMID:31961863
- Cfap77: is active in, IDA PMID:37295417; IDA PMID:37989994
- Dynll2: located in, NAS PMID:36417862
- Odf2: located in, IDA PMID:25361759; IDA PMID:27682589; IDA PMID:31904090; IDA PMID:37198331
- Capstert: is active in, IDA PMID:34919125
- Tekt1: is active in, IDA PMID:37295417; IDA PMID:37865089; IDA PMID:37989994 | located in, IEA
- Morn5 (MORN repeat containing 5): located in, IDA PMID:28742876
- Drc1: is active in, IMP PMID:34169321
- Mroh2b: located in, IDA PMID:27105888
- Rsph6a: located in, IDA PMID:30185526; IDA PMID:30239614; NAS PMID:36417862
- Semg1: is active in, IDA PMID:32044375
- Saxo1: is active in, IBA | located in, ISO
- Odf1: is active in, IBA | located in, IDA PMID:31475146
- Ribc2 (RIB43A domain with coiled-coils 2): is active in, IDA PMID:37295417; IDA PMID:37865089; IDA PMID:37989994
- Ppp3r2: located in, IDA (part of sperm) PMID:26429887
- Tssk6: is active in, IDA PMID:37295417
- Dusp3: is active in, IDA PMID:37865089
- Spmip11: is active in, IDA PMID:37295417
- Rpgr: located in, IDA PMID:16043481
- Pierce2: is active in, IDA PMID:37295417; IDA PMID:37865089; IDA PMID:37989994
- Akap4: is active in, IEA; ISO | located in, ISO
- Dnah12: located in, IDA PMID:40146200; IEA; ISO
- Tppp2: located in, IDA PMID:30680919
- Nme5: located in, IDA PMID:19303412; IDA PMID:34792097; IC PMID:36417862; NAS PMID:36417862
- Rsph1: is active in, IBA | located in, IDA (part of sperm) PMID:18453535; IDA PMID:34871179; NAS PMID:36417862; IDA PMID:40146200
- Nme7: is active in, IDA PMID:37295417; IDA PMID:37865089; IDA PMID:37989994
- Spata19: located in, IDA PMID:26265198
- Akap3: located in, IDA PMID:37458246
- Ttll3: is active in, IBA | located in, IDA PMID:33414192; IEA
- Cfap144: is active in, IDA PMID:37295417
- Spmip10: is active in, IDA PMID:37295417; IDA PMID:37989994
- Tektip1: is active in, IDA PMID:37295417; IDA PMID:37865089; IDA PMID:37989994
- Dnah17: located in, IDA PMID:39503742; ISS; IEA; ISO
- Irgc: located in, IDA PMID:37195149; ISO
- Spag8: is active in, IDA PMID:37295417; IDA PMID:37865089; IDA PMID:37989994
- Tuba1a: is active in, IDA PMID:37865089
- Cimip4: located in, IDA PMID:33760102
- Kif9: located in, IDA PMID:32072696
- Lrrc46: is active in, IDA PMID:35955660 | located in, IDA PMID:35955660; IDA PMID:39245650
- Spmip8: is active in, IDA PMID:37295417
- Dnah8: is active in, IBA | located in, ISS; ISO
- Cfap58: located in, IDA PMID:31904090; IEA; ISO
- Efhc1: is active in, IDA PMID:37295417; IDA PMID:37865089; IDA PMID:37989994 | located in, IEA
- Ccdc181: located in, IDA PMID:28283191; IDA PMID:39019207; IDA PMID:39245650
- Tcp11: is active in, IBA | located in, IDA PMID:27105888; IDA PMID:9322250; ISO
- Dynlt2a1: located in, IDA (part of sperm) PMID:7601308
- Cfap20: is active in, IDA PMID:37295417; IDA PMID:37865089; IDA PMID:37989994; IBA
- Septin10: located in, IDA PMID:35700329
- Slirp: located in, IDA PMID:23976951
- Drd2 (dopamine receptor D2): located in, ISO; IEA
- Ak2: located in, IDA (part of sperm) PMID:16790685
- Lyzl4 (lysozyme-like 4): is active in, IBA | located in, IDA PMID:21444326; ISO
- Cimap1a: is active in, IDA PMID:37295417
- Cfap65: is active in, IBA | located in, IDA PMID:31571197; IDA PMID:34231842; IEA; ISO
- Tekt5: is active in, IDA PMID:37295417; IDA PMID:37865089; IDA PMID:37989994; IBA; 1 more | located in, IDA PMID:20378928; IEA
- Ttll8: is active in, IBA | located in, IDA PMID:33414192; IEA
- Spag16: located in, IDA PMID:27682589
- Efhc2: is active in, IDA PMID:37295417; IDA PMID:37865089; IDA PMID:37989994 | located in, IEA
- Cfap221: located in, IDA (part of sperm) PMID:18039845
- Tekt3: is active in, IDA PMID:37295417; IDA PMID:37865089; IDA PMID:37989994; IBA | located in, ISS; ISO; IEA
- Dnah1: is active in, IBA | located in, IDA PMID:11371505; IDA PMID:39503742; IDA PMID:40146200; IEA; 1 more
- Cfap141: is active in, IDA PMID:37295417; IDA PMID:37865089; IDA PMID:37989994
- Enkur: is active in, IDA PMID:37295417; IDA PMID:37865089; IDA PMID:37989994 | located in, EXP PMID:29733335
- Oaz3 (ornithine decarboxylase antizyme 3): located in, ISO; IEA
- Rsph9: located in, IDA PMID:34792097; IDA PMID:36417862; NAS PMID:36417862
- Cfap107: is active in, IDA PMID:37295417; IDA PMID:37865089; IDA PMID:37989994
- Nsun7: located in, IDA PMID:41381527
- Bbof1: is active in, IMP PMID:37494937 | located in, IDA PMID:37198331
- Dusp21: is active in, IDA PMID:37295417; IDA PMID:37989994
- Odad3: is active in, IMP PMID:38920681
- Ak8: located in, IDA (part of sperm) PMID:24740601
- Mycbpap: located in, IDA PMID:39092789; IDA PMID:39704931
- Cabcoco1 (ciliary associated calcium binding coiled-coil 1): located in, IDA PMID:26990073
- Gm5901: is active in, IBA | located in, IEA; ISO

Genes annotated directly: located in, ISS; ISO (8):
Cfap74, Dcdc2c, Dnah2, Fhad1, Kcnu1, Nek5, Rsph10b, Spef2

Genes annotated directly: located in, IEA; ISO (10):
Atp1a1 Atp1b1 Atp1b3 Dnah6 Dnah9 Dnai1 Dnai2 Tacr1 Tacr2 Wbp2nl

Genes annotated directly: located in, ISO (20):
Rnf38 Ssxb6 Ssxb13 Ssxb14 Ssxb5 Txndc8 Ssxb16 Ssxb9 Ran Ssxb3 Ssxb8 Ssxa1 Ssxb1 Met Usp26 Tex55 Catsper1 Spata18 Ssxb15 Ssxb10

Genes annotated directly: located in, ISS; IEA; ISO (4):
- Cul3 (cullin 3)
- Hvcn1 (hydrogen voltage-gated channel 1)
- Clxn (calaxin)
- Hydin (HYDIN, axonemal central pair apparatus protein)

Genes annotated directly: located in, IEA (5):
- Dnah10 (dynein, axonemal, heavy chain 10)
- Dnah7a (dynein, axonemal, heavy chain 7A)
- Dnah7b (dynein, axonemal, heavy chain 7B)
- Dnah7c (dynein, axonemal, heavy chain 7C)
- Nme8 (NME/NM23 family member 8)

Genes annotated directly: is active in, IBA (5):
- Lyzl6 (lysozyme-like 6)
- Saxo2 (stabilizer of axonemal microtubules 2)
- Spaca3
- Spaca5
- Tcp11x2 (t-complex 11 family, X-linked 2)

Complexes and other annotated entities (1):
- Radial spoke complex, flagellar variant: located in, NAS PMID:36417862

Further genes annotated to more specific terms (227):
Flad1, Ssbp1, Kif11, Taf8, Septin12, Mff, Aaas, Pcnt, Odad1, Spag6, Cox6a1, Eprs1, Lca5, Rap1gap2, Cltc, Nubp1, Gstm5, Ndufb11, Wdr19, Cfap69, Abcb6, Akt1, Rab11fip5, Tmem232, Vdac2,
Plpp3, Atoh7, Rabl2, Tchp, Csnk1d, Cabs1, Ndrg1, Ttll6, Tubb3, Hk1, Map1s, Spag1, Nsf, Cby3, Nherf1, Grk3, Ccdc42, Lrrc45, Kif5b, Ddb1, Cnbd2, Pgk2, Ropn1, Vps13a, Garin2,
Tacr3, Tle6, Ift122, Atp6v0a2, Spata33, Wdr11, Slc22a14, Kif2a, Slc26a3, Atp1a4, Srpk2, Psmd10, Atp5f1d, Ppp2r5e, Cyb5r3, Pten, Ift43, Mdm2, Csnk2b, Efcab9, Catsperg2, Gnai3, Acadm, Slc9b1, Psma6,
Acly, Atp5mg, Gabarap, Cdk20, Tubb1, Ndufs3, Unc119b, Psmc4, Tubb2b, Ppp1ca, Bad, Ptchd3, Dysf, Drc8, Catspere2, Pgam1, Tubb2a, Slc26a6, Catsperd, Slc26a8, Catsperg1, Catsperh, Catsperb, Fsip2, Cptp,
Rbm5, Cdk5rap2, Prkcz, Stat2, Calm1, Cbl, Gk2, Tbc1d30, Catsperq, Alms1, Tomm20, Ccdc172, Cabyr, Lnpk, Il4i1, Rap1a, Cetn2, Lrpprc, Hprt1, Wdr5, Hadhb, Septin6, Arl2, Tsga10, Rp2,
Catspere1, Vps37a, Cfap119, Clns1a, Septin7, Cdkl1, Aldoa, Psma4, Scamp2, Eno4, Kif23, Pkm, Catsperz, Huwe1, Ccdc66, Mars1, Psmb5, Omp, Pcdh11x, Ptpn23, Pafah1b1, Sqstm1, Spa17, Egfr, Pfkm,
Ctsh, Ssx2ip, Ace, Ctnna1, Gapdhs, Hyal3, Marcks, Slco6c1, Eml4, Wbp11, Cetn1, Spata7, Cep162, Scnn1a, Dync2li1, Tubb4a, Cct2, Arl13b, Atg16l1, Cep164, Dctn3, Slc8a3, Afg3l2, Adam32, Crocc,
Cps1, Cd52, Ldha, Atp5pf, Catsper3, Slc2a2, Sfn, Rab11fip4, Atp5f1a, Glg1, Hip1, Cyld, Dnaaf4, Mak, Hspd1, Phc1, Cibar1, Ddx6, Cep350, Atp8a2, Cfap298, Haus7, Fscb, Sugt1, Ccdc34,
Capn2, Ak7, Slc9b2, Adcy3, Odf4, Slc2a5, Spag6l, Gnal, Vars1, Park7, Cox6b1, Mpc1, Ift81, Braf, Gnai1, Akap14, Tubb5, Bbs9, Hmgb2, Catsper4, Ift172, Septin2, Tbc1d21, Map2k2, Defb1,
Diablo, Rho

GO term: sperm flagellum
A microtubule-based flagellum (or cilium) that is part of a sperm, a mature male germ cell that develops from a spermatid.
Identifier: GO:0036126
Synonyms: sperm cilium; sperm tail
Parent terms: is a 9+2 motile cilium
Child terms with annotated genes: outer dense fiber (12); sperm fibrous sheath (14); sperm midpiece (185); sperm annulus (23); sperm principal piece (175); sperm end piece (82)
